TLR5
Homo sapiens, Enrichr library BioPlex 2017

Set type: proteins that physically interact with the named protein or belong to its complex
Resource: http://bioplex.hms.harvard.edu/

Genes (11):
ACOT12, CNPY3, CTDNEP1, DDRGK1, DHRS3, DHRS7, MAN1A2, PRXL2A, PTRH2, SNX14, TMX2
